# sphingolipid translocation

Organism: Homo sapiens
Source: Gene Ontology annotations
Aspect: biological process
Evidence codes: IEA electronic annotation; IMP mutant phenotype

The movement of a sphingolipid molecule from one leaflet of a membrane bilayer to the opposite leaflet.

Genes annotated directly (2):
- ABCA1 (ATP binding cassette subfamily A member 1): involved in, IEA
- ABCC1 (ATP binding cassette subfamily C member 1 (ABCC1 blood group)): involved in, IMP (has input sphingosine 1-phosphate) PMID:17050692

Further genes annotated to more specific terms (2):
ABCA2, ABCB1

Identifier: GO:0099039
Parent terms: is a lipid translocation; is a nitrogen compound transport
Child terms with annotated genes: ceramide translocation (2)
